ethmoid sinusitis
Homo sapiens, Alliance of Genome Resources disease annotations

A sinusitis which involves infection of ethmoid sinuses that causes pain or pressure behind and between the eyes, tearing, and headache over the forehead.

Identifier: DOID:9507
Synonyms: ethmoidal sinusitides; ethmoidal sinusitis; ethmoiditis; ethmoid sinusitides
Parent terms: is a sinusitis
Evidence codes: IEP expression pattern

Associated genes (1):
- CCL7 (C-C motif chemokine ligand 7): marker, IEP PMID:9800627
